# positive regulation of CD8-positive, alpha-beta T cell differentiation

Organism: Bos taurus
Source: Gene Ontology annotations
Aspect: biological process
Evidence codes: IEA electronic annotation

Any process that activates or increases the frequency, rate or extent of CD8-positive, alpha-beta T cell differentiation.

Genes annotated directly (1):
- NCKAP1L (NCK associated protein 1 like): involved in, IEA

Identifier: GO:0043378
Synonyms: positive regulation of CD8-positive T lymphocyte differentiation; positive regulation of CD8-positive T-cell differentiation; positive regulation of CD8-positive T-lymphocyte differentiation; positive regulation of CD8-positive, alpha beta T lymphocyte differentiation; positive regulation of CD8-positive, alpha beta T-cell differentiation; positive regulation of CD8-positive, alpha beta T-lymphocyte differentiation
Parent terms: is a regulation of CD8-positive, alpha-beta T cell differentiation; is a positive regulation of alpha-beta T cell differentiation; is a positive regulation of CD8-positive, alpha-beta T cell activation
Regulates: positively regulates CD8-positive, alpha-beta T cell differentiation
